negative regulation of exit from mitosis
Danio rerio, Gene Ontology annotations

Any process involved in the inhibition of progression from anaphase/telophase (high mitotic CDK activity) to G1 (low mitotic CDK activity).

Identifier: GO:0001100
Synonyms: down regulation of exit from mitosis; down-regulation of exit from mitosis; downregulation of exit from mitosis
Parent terms: is a regulation of exit from mitosis; is a negative regulation of mitotic cell cycle phase transition
Regulates: negatively regulates exit from mitosis
Aspect: biological process
Evidence codes: IMP mutant phenotype

Genes annotated directly (1):
- ttk (ttk protein kinase): involved in, IMP PMID:12399306
